Gene list: HDAC3
Species: Homo sapiens
Database: Harmonizome dataset Pathway Commons Protein-Protein Interactions
Description: histone deacetylase 3. Histones play a critical role in transcriptional regulation, cell cycle progression, and developmental events. Histone acetylation/deacetylation alters chromosome structure and affects transcription factor access to DNA. The protein encoded by this gene belongs to the histone deacetylase/acuc/apha family. It has histone deacetylase activity and represses transcription when tethered to a promoter. It may participate in the regulation of transcription through its binding with the zinc-finger transcription factor YY1. This protein can also down-regulate p53 function and thus modulate cell growth and apoptosis. This gene is regarded as a potential tumor suppressor gene. [provided by RefSeq, Jul 2008] (NCBI Entrez Gene Database, 8841)
Link: http://www.ncbi.nlm.nih.gov/gene/8841
Set type: interacting protein
Association: protein-protein associations from low-throughput or high-throughput protein-protein interaction data
Measurement: association by data aggregation

Genes (315):
AKT1 AMBRA1 ANKRA2 ANKRD11 ANKRD12 APPL1 AR ARID1B ARID4A ATF3 ATXN1 ATXN1L ATXN3 B2M BAG1 BCL11B BCL3 BCOR BRMS1 BTRC BUB1B CBFA2T2 CBFA2T3 CBFB CCN5
CCND1 CCT2 CCT3 CCT4 CCT5 CCT6A CCT7 CCT8 CDK9 CEBPD CHD3 CNOT2 CNTN2 CORO2A CREB3 CREBBP CSNK2A1 CSTB CTBP1 CUL2 CUL5 CXCL10 DACH1 DAXX DCAF11
DDX17 DDX5 DHX30 DNAJB2 DNMT1 DZIP3 E2F1 E2F4 E2F5 EED EIF4H ELOB ELOC EMD EP300 ESR1 ETV6 EWSR1 EZH2 FBXW11 GATA1 GATA2 GATA3 GCM1 GLI1
GLI3 GMNN GOLGA4 GPS2 GTF2I GTF2IRD1 H2AC1 H2AC12 H2AC13 H2AC14 H2AC19 H2AC20 H2AC21 H2AC25 H2AC4 H2AC6 H2AC7 H2BC1 H2BC11 H2BC12 H2BC13 H2BC14 H2BC15 H2BC17 H2BC18
H2BC21 H2BC26 H2BC3 H2BC5 H2BC7 H2BC9 H3-3A H3C15 H3C2 H4C6 HDAC1 HDAC10 HDAC2 HDAC4 HDAC5 HDAC7 HDAC9 HIF1A HIF1AN HNF4A HNRNPA2B1 HR HSBP1 HSPA4 HSPA8
HUWE1 IKZF1 IL16 INSM1 IRF3 JUN KAT2B KAT5 KDM1A KDM4A KDM4C KLF6 L3MBTL2 LCOR LEF1 LIN37 LIN52 LIN54 LIN9 MAFK MAGEA2 MAGED1 MAML1 MAPK11 MAPK14
MAPK6 MBD1 MEF2C MEF2D MYBBP1A MYBL1 MYBL2 MYC NACC1 NCOR1 NCOR2 NFATC1 NFKB1 NFKBIA NONO NOS3 NOTCH1 NPM1 NR0B2 NR1D1 NR2C1 NR2C2 NR2E1 NR2E3 NRDC
NRF1 NRIP1 NSFL1C NUDT21 NUP153 NUP210 NUP214 NUP62 OVOL1 PAPOLA PARK7 PARP1 PARP14 PBX1 PCIF1 PDAP1 PHB2 PIAS2 PIK3R1 PIN1 PKM PML PPA1 PPARD PPARG
PPP4C PPP4R1 PRAM1 PRDM4 PRDX5 PRKDC PROX1 RANBP2 RANGAP1 RARA RB1 RBBP4 RBBP7 RBL1 RBL2 RBM15 RBPJ RCOR1 RCOR3 RELA REPIN1 RNF7 RPLP2 RREB1 RUNX1
RUNX1T1 RUNX2 RXRA SAFB SAFB2 SAP30 SAP30L SF3A1 SF3B1 SF3B3 SFN SIAH2 SIN3A SKI SLC1A2 SLC4A2 SMAD1 SMAD2 SMAD3 SMAD4 SMAD7 SMARCA2 SMARCA4 SMARCA5 SMARCB1
SMARCC1 SMARCC2 SMARCD1 SMURF1 SMYD1 SNAI1 SOX2 SP1 SPI1 SRC SREBF2 SRF SRP9 SRY STAT1 STAT3 SUMO1 SUV39H1 SUZ12 SYK TAB2 TBL1X TBL1XR1 TBL3 TBX3
TCF7L1 TCF7L2 TCP1 TFDP1 TFDP2 THAP11 THAP7 THRA THRB TLE1 TLE5 TMPO TNF TNFRSF14 TNFRSF1A TOP2B TP53 TRIM28 TUBA1A TWIST1 UBC UBD UBE2I VHL WDR5
XPO1 YWHAB YWHAE YWHAG YWHAH YWHAQ YWHAZ YY1 ZBTB16 ZBTB33 ZBTB7A ZBTB7B ZFP36 ZMYM3 ZNF148
